Organism: Homo sapiens
Source: KEA3, mentha library
Content: binding partners from mentha

Interacting proteins (13):
SLC15A1, IL13RA2, LPAR4, TP53, ST8SIA4, HIF1AN, TCF12, SYP, IQGAP1, KIF23, DOCK5, SLC37A3, ABCE1

Kinase: RNASEL (ribonuclease L)
